# EPAC1 and PKA reduction of retinal inflammation

Organism: Homo sapiens
Source: Harmonizome dataset WikiPathways Pathways 2024
Set type: pathway
Association: protein-pathway associations from curated pathways
Measurement: association by literature curation

Genes (8):
PRKAR2A NEK7 NLRP3 IL1B PRKAR1A PRKACB RAPGEF3 PRKAR1B

Link: https://www.wikipathways.org/pathways/WP5440.html
